Set: hydro-lyase activity (GO:0016836)
Species: Caenorhabditis elegans
Database: WormEnrichr library GO Molecular Function AutoRIF
Set type: genes linked to the term through PubMed papers that mention both

Genes (21):
- aco-1 (Cytoplasmic aconitate hydratase)
- alfa-1 (ALS/FTD Associated gene homolog)
- bca-2 (Carbonic anhydrase)
- cah-1 (Alpha-carbonic anhydrase domain-containing protein;Putative carbonic anhydrase-like protein 1)
- cah-2 (Putative carbonic anhydrase-like protein 2)
- cah-3 (Putative carbonic anhydrase 3)
- cah-4 (Alpha-carbonic anhydrase domain-containing protein)
- cah-5 (Putative carbonic anhydrase 5)
- cah-6 (Carbonic anhydrase)
- cbs-1 (Cystathionine beta-synthase cbs-1)
- cbs-2 (Putative cystathionine beta-synthase cbs-2)
- clc-1 (Claudin)
- cth-2 (Putative cystathionine gamma-lyase 2)
- dhs-25 ((3R)-3-hydroxyacyl-CoA dehydrogenase)
- ftn-1 (Ferritin)
- ftn-2 (Ferritin)
- gck-3 (Germinal center kinase 3)
- ger-1 (GDP-L-fucose synthase)
- K07C5.2 (NADP-dependent oxidoreductase domain-containing protein)
- maoc-1 (MaoC-like domain-containing protein)
- mecr-1 (Enoyl-)
